Set: PMC2835907__F3
Species: Homo sapiens
Database: Harmonizome dataset PFOCR Pathway Figure Associations 2024
Description: Synopsis of FGFR2b-mediated dermal-epithelial signaling in keratinocytes and sebocytes of sebaceous glands (Pathway Figure Optical Character Recognition, )
Study: PMC2835907
Link: https://pfocr.wikipathways.org/figures/PMC2835907__F3.html
Set type: pathway
Association: protein-pathway associations extracted from figures in published literature
Measurement: association by literature curation

Genes (9):
- SHH (sonic hedgehog signaling molecule)
- IGF1R (insulin like growth factor 1 receptor)
- FGF10 (fibroblast growth factor 10)
- EGFR (epidermal growth factor receptor)
- CCND1 (cyclin D1)
- EGF (epidermal growth factor)
- IGF1 (insulin like growth factor 1)
- AR (androgen receptor)
- FGF7 (fibroblast growth factor 7)
